Set: Neutrophil 16 Paul Et Al. 2015
Species: Homo sapiens
Database: Enrichr library MAGNET 2023
Set type: genes differentially expressed in disease samples or models against controls
Resource: https://magnet-winterlab.herokuapp.com/

Genes (52):
AFAP1 APP ARHGDIB ATRNL1 CANX CCDC125 CD48 CLEC5A CST7 DGKG DSTN EEPD1 ERN1 F10 FBP1 FGL2 FUT4 GGTA1 HDLBP HSD11B1 HSP90B1 HSPA5 IL21R LAMP1 LDLRAD3
LMAN1 LRP8 MGAM MGST2 MTUS1 NCLN NEU1 NOD1 OLR1 PAM PCNX1 PDIA6 PER3 PLXND1 RHOB RNF13 RRBP1 SEC61A1 SEL1L SERP1 SORT1 SPCS3 SRP68 TIAM1 TICAM2
TMEM119 TMEM53
